Transcription factor: TEAD2 (TEA domain transcription factor 2)
Species: Homo sapiens
Database: ChEA3 tissue library, cervix
Content: genes co-expressed with the factor in samples of this tissue

Co-expressed genes (300):
VAT1, ITM2C, SHISA4, CCDC92, CD99, PALLD, PARVA, EVA1B, SAP30L, TIMP2, NBL1, CRACD, SHISAL1, RANBP10, ALAD, BMERB1, BFSP1, PBXIP1, KANK2, GPRASP2, CALD1, NPR2, PLPP1, HSD17B14, DDAH2,
TSPAN9, NR2F2, DPYSL3, ECM1, ORMDL3, ANO10, PCDHGB2, CD81, MAP1B, THY1, LOX, PTGES3P1, CTTNBP2, CLDN23, PHYH, BACE1, ANXA6, DIXDC1, TMEM240, MEX3B, PROS1, PKIG, PTGFR, AXIN2, TMOD1,
SSC5D, RAB3IL1, SGIP1, CYP39A1, TCF21, MDK, PCDHB5, CLIC4, PCDHB7, BCL2L10, EPS8, TPM2, RAB5B, RBM24, GPSM1, APBB1, RBMXP4, CTDSP2, FBLN5, MAP1A, EMILIN1, REXO2, COL14A1, NFATC4, PCDHB4,
CTSO, XG, ZCCHC14, MTCL3, CNRIP1, RPS6KA2, TPST1, ZBTB22, CD99L2, LUM, SPON2, ETV1, HSPB2, NEFM, PLPP4, SNAP91, HOXA13, MMP2, PCDHGA12, ISLR, PCDHA6, BEND6, NLGN1, DOK5, HEPH,
SLC2A12, BRINP1, SELENOP, AEBP1, PCDHB3, KCNT2, PAM, ADGRL4, RAB13, CTSK, COL24A1, UBE2E3, PCDHGB7, ST8SIA2, MKX, KCND2, CDO1, MEX3A, RANBP9, PCDHGB4, ADAM23, FAP, THBS2, STON1, MEIS3,
COL6A2, TMEM35A, CTHRC1, VAT1L, ADAMTS7, RSPO1, ADAM33, KIF3C, LRCH2, RP11-798K23.5, DCN, VIM, TMSB15A, SPSB1, FNDC4, AGTR1, TMEM215, ZNF521, TP53I3, CPXM1, ZCCHC24, PLEKHA4, FAM114A1, COL6A1, C1QTNF5,
USP9YP21, GSTA4, TCEAL2, TMEM132D, ASTN1, MXRA8, SPHKAP, TMEM200A, CD63, PCDHGA3, PTN, RNF144A, TWIST2, APPL2, PTTG1IP, WNT2, PTGDR, STIMATE, TRPA1, CEMIP, WBP1L, TCEAL7, NDN, KLHDC8B, CCDC178,
SFRP1, GNA14, METTL24, MFAP4, RXFP1, MIMS2, ZNF502, B3GNT9, CORO2B, DCAF12L2, GTF2IP4, TSHZ1, OLFML3, NR2F1, TENM4, NAP1L3, TMEFF1, HOXD13, PAMR1, DACT1, PRUNE2, PCDHGA11, LRRC17, LOC100421166, HYDIN2,
TULP3, BGN, PBX1, TECTA, STMN2, GNA12, CYS1, COL6A3, PDZRN3, CADPS2, FIBIN, C1S, SH3D19, COL1A1, LRFN5, COL1A2, CSDC2, FAM162B, PCDHA7, PRRX1, ELFN1, DPP4, MYZAP, GNG11, ANGPTL2,
CLIP2, RP11-703I16.3, PCDHGA4, C1R, STRADB, RAB9B, EFEMP2, LRRC66, HOXD12, PCDHA3, CCL11, TBC1D3E, FAM131B, RP11-49C9.2, MAGED4B, RECK, PURG, SNX9, RET, MAGED4, HSPB6, TMEM204, NYNRIN, MGP, PCDHGB3,
RAB23, KCNK2, MAGED2, PDGFD, RP11-137N23.1, HTRA1, WWTR1, NIPAL2, ZBTB4, ZNF454, NR0B1, TMEM252, IL33, EDA2R, POSTN, HPSE2, RP13-565O16.2, PEBP1, FRZB, HSPB2-C11orf52, MAPRE3, TAGLN, CFH, GPRC5B, VGLL4,
CNTNAP3P1, LL0XNC01-240C2.1, SERPING1, MITF, SGCE, ZMYND11, FMOD, TNFSF12, SULF1, PCDHGA2, SPOCK3, SRPX2, H2BW2, SH3PXD2B, TRPC3, PCDHA1, PNMA8B, MRAS, MFGE8, MICAL1, MOXD1, DNAL4, MAPK10, GNG8, PRR16
